# ARID5B (AT-rich interaction domain 5B)

Organism: Homo sapiens
Source: ChEA3 tissue library, upper GI
Content: genes co-expressed with the factor in samples of this tissue

Co-expressed genes (300):
SDC3, PARD6B, FAM107A, ARHGEF26, GBP1P1, PRRG3, GABBR2, KCNJ3, SINHCAFP3, LCMT2, NPM1P40, PPM1N, MAFF, AC006509.7, RIT1, SLC60A2P1, MYOG, PCDHB1, APOOL, ZNF70, SLC2A4, ZNF280B, CTD-2062F14.2, CACNA1A, GCNT4,
MSR1, RIC8B, SCIN, SENP5, RP11-113I24.1, DPPA4, FGF8, TIMM50, DCD, SYT14, TTC39C, RP11-93O17.2, BMPR1B, SCYL3, PDGFA, GPM6A, SHOX, HEPACAM, FADS3, ZNF26, ZBTB20, RP11-354K4.1, BICC1, PCNX2, MIXL1,
RP11-290O12.1, CHST5, CAMK2B, PLEKHA3, WIPF3, ME2, PLCE1, ZNF397, USP8, RP11-325O24.5, AC008810.1, AL135745.1, YIPF4, SIX3, PPARA, SRGAP1, GJD2, TPH1, HNRNPA1P54, BTBD9, ZNF268, DCUN1D3, TRABD2A, CPEB1, OSBPL6,
ZNHIT1, PLD5, NTNG1, NABP1, SLC3A1, SLC30A7, RP11-229P13.2, MIA2, CNKSR2, RPGRIP1, CDIN1, PCDHGA10, CNNM2, RP11-628J14.1, SLC13A5, TRIM41, SENP2, GPR85, SPATA17, COL8A1, GDPGP1, HS3ST3B1, TTC19, GTF2IP13, KAT7,
AVL9, RP11-617J18.1, CD47, LMOD3, NR6A1, WDR43, RP4-569D19.5, KLHL34, FOXP1, RP11-179A10.2, ZNF426, BCDIN3D, TNRC6B, SRGAP2B, SLX4IP, UBTFL9, RP11-694O4.1, SPATA4, ADAM17, SRSF6, MTHFD2P1, ZNF302, SULT1A1, RP11-38O23.4, MIX23,
KLLN, RP5-994D16.11, HSPA4, NCALD, AC109486.1, HS3ST1, KANK1, RP11-484L7.1, UBE2W, TMEM106B, FGF23, GSTM3, CARD8, RAD54L2, HMGN1P14, ARID3A, RDH11, AC008914.1, OR9Q1, UBXN6, CNTLN, PGBD4, ZNF121, L2HGDH, GRIN2A,
USF1, ZNF414, MLLT3, TMTC3, CPB1, GIGYF1, FBXL18, CHMP3, RP11-217O12.1, ATAD3C, MTND1P23, BTN3A2, DNMT3A, CADPS, NEUROD2, PTGIR, PLA2G4C, PPM1K, RNASEH2B, PTEN, AC000367.1, PRCP, NMD3, FGF12, TFDP2,
TTC39B, CRB1, SSH1, ATP5F1A, RP11-24B13.2, LRTM1, EYA1, CTD-2299E8.1, ZNF7, DPP6, RGS12, CCNI2, RPSAP48, WNT3, RP5-928E24.4, RIC3, SEZ6, STAG2, SLITRK2, ANK3, MIMS1, IREB2, REX1BD, PIAS2, MACC1,
TULP4, EFR3B, APOBEC3D, CDH6, IL5RA, GTF2H5, RP11-154D6.2, TTC28, ZNF83, CHST12, PLA2R1, MMAB, RAB12, BTBD7P1, AC004057.1, AHDC1, COX7B, BROX, ITGAX, ERCC4, BAP1, TNFRSF13C, MTO1, RAD51C, SOX11,
FAM110B, PSMB9, DNAJB5P1, SAG, LYPD4, RILPL1, ZNF688, ZNF100, RPS6P7, AC073476.1, ZSWIM1, DSEL, MAST4, SLITRK4, TOX4, NAALADL2, RNF152, SCAND2P, RP11-480O10.2, AC008686.1, IRF2BPL, SOCS2, Z97634.3, ESRRB, LMO3,
BZW1, RPS14P4, SLC25A45, BACH2, MINAR2, HIF3A, SAR1A, RGS16, PSG2, NUDT6, SLC24A2, MT-ND4L, SPG7, EEF1A1P31, RP11-331N16.1, CA14, EMX2, ANKRD1, USP28, MSX1, ADH6, GMFB, ASB8, MRPL40P1, MAEA,
ZNF557, TTC7B, MED19, ZFP36, UGT2B11, DBN1, CNOT7, ZNF527, KCNJ2, SCUBE1, KXD1, EEF1A1P41, SCLY, OPHN1, DMWD, NOG, SLC25A48, ORC6, RP11-101P17.14, SH3BP2, LRRC69, EBF1, KARS1P3, RAD52, TRIM72
